Lissencephaly due to TUBA1A mutation ORPHA:171680
Homo sapiens, Enrichr library Orphanet Augmented 2021

Set type: genes associated with a disease
Resource: http://www.orphadata.org/

Genes (101):
CORO2B, KIF3C, PAPSS1, BMERB1, GNG2, AMPH, SV2A, XKR7, INA, BEX1, MAGED4B, MLLT11, SOX1, SLC22A17, NREP, NSG2, ST8SIA2, ATL1, TUBB2A, USP11, PNMA8B, PKIA, TRO, TRAPPC13P1, CCDC184,
DCX, LY6H, APBB1, NUDT11, MAP6, NDN, BTBD17, ZNF853, NCAN, NUDT10, SEZ6L, MAGED4, CNGA3, BEX4, JAM3, CRMP1, ARMCX1, ELAVL4, TSPYL4, TUBA1A, PNMA1, TCEAL7, GPR162, NACAD, SLC4A8,
MAGED2, PRMT2, ZSCAN18, PDZD4, ZCCHC12, TUBB2B, VIM, SYT11, MAGEH1, FXYD6, CACNG7, C11orf87, NCAM1, DCHS1, CLIP3, GDI1, DPYSL4, C14orf132, ACTR1A, TTLL1, KLHDC8A, MAGEL2, TMEM35A, GAP43, BAALC,
NEFM, PTN, RTL5, PLPPR5, GPR173, FAM131B, PCDH8, PURG, ARMCX2, UCHL1, RTN1, TAGLN3, TMOD2, DPYSL2, GAL3ST3, ELAVL3, ZCCHC18, PNMA8A, FEZ1, MAP1A, BEND5, ARL3, STMN2, TSHZ3, NAP1L3,
AGPAT4
